# receptor catabolic process

Organism: Drosophila melanogaster
Source: Gene Ontology annotations
Aspect: biological process
Evidence codes: IBA biological aspect of ancestor

The chemical reactions and pathways resulting in the breakdown of a receptor molecule, a macromolecule that undergoes combination with a hormone, neurotransmitter, drug or intracellular messenger to initiate a change in cell function.

Genes annotated directly (1):
- Mvb12 (Multivesicular body subunit 12): involved in, IBA

Identifier: GO:0032801
Synonyms: receptor breakdown; receptor catabolism; receptor degradation
Parent terms: is a macromolecule catabolic process; is a receptor metabolic process
